Organism: Homo sapiens
Source: Harmonizome dataset TISSUES Text-mining Tissue Protein Expression Evidence Scores
Set type: tissue
Association: protein-tissue associations from automated text-mining of biomedical literature
Measurement: association by text-mining

Genes (21):
- BICD1 (BICD cargo adaptor 1)
- PELO (pelota mRNA surveillance and ribosome rescue factor)
- OTUB1 (OTU deubiquitinase, ubiquitin aldehyde binding 1)
- NAA15 (N-alpha-acetyltransferase 15, NatA auxiliary subunit)
- BBS2 (Bardet-Biedl syndrome 2)
- ATP5PF (ATP synthase peripheral stalk subunit F6)
- TSC1 (TSC complex subunit 1)
- FES (FES proto-oncogene, tyrosine kinase)
- PIWIL1 (piwi like RNA-mediated gene silencing 1)
- EIF4G1 (eukaryotic translation initiation factor 4 gamma 1)
- UBE2H (ubiquitin conjugating enzyme E2 H)
- ANK1 (ankyrin 1)
- EIF4E (eukaryotic translation initiation factor 4E)
- CBLIF (cobalamin binding intrinsic factor)
- TSC2 (TSC complex subunit 2)
- MECOM (MDS1 and EVI1 complex locus)
- MYB (MYB proto-oncogene, transcription factor)
- KLF10 (KLF transcription factor 10)
- LGALS4 (galectin 4)
- RPS6KB1 (ribosomal protein S6 kinase B1)
- BMP4 (bone morphogenetic protein 4)

Set: cystocyte
The insect equivalent of a blood platelet. At a site of injury, these cells will break down into threads around which plasma can gel, stopping the flow of haemolymph from the site. (BRENDA Tissue and Enzyme Source Ontology, BTO_0004074)
